Organism: Homo sapiens
Source: miEAA, NPInter precursor

microRNAs (3):
hsa-mir-222, hsa-mir-181c, hsa-mir-181d

microRNA set: NONHSAG001973
